# HS944T-skin

Organism: Homo sapiens
Source: Enrichr library Achilles fitness
Set type: genes whose shRNA knockdown changes the fitness of a cancer cell line more than in other lines
Resource: http://www.broadinstitute.org/achilles

Fitness increased (109):
- ABCC13 (ATP binding cassette subfamily C member 13 (pseudogene))
- ADGRE3 (adhesion G protein-coupled receptor E3)
- ADIPOR2 (adiponectin receptor 2)
- ADORA1 (adenosine A1 receptor)
- AEBP1 (AE binding protein 1)
- AKT1 (AKT serine/threonine kinase 1)
- ALDH8A1 (aldehyde dehydrogenase 8 family member A1)
- ANP32B (acidic nuclear phosphoprotein 32 family member B)
- ARHGAP24 (Rho GTPase activating protein 24)
- ATN1 (atrophin 1)
- ATP1A1 (ATPase Na+/K+ transporting subunit alpha 1)
- BHLHE22 (basic helix-loop-helix family member e22)
- CACNA2D2 (calcium voltage-gated channel auxiliary subunit alpha2delta 2)
- CALML5 (calmodulin like 5)
- CASP7 (caspase 7)
- CD79A (CD79a molecule)
- CDH3 (cadherin 3)
- CELA2B (chymotrypsin like elastase 2B)
- CFD (complement factor D)
- CLSTN2 (calsyntenin 2)
- CRADD (CARD and death domain containing adaptor protein)
- CRYBB2 (crystallin beta B2)
- CWC22 (CWC22 spliceosome associated protein)
- CYB561 (cytochrome b561)
- CYBRD1 (cytochrome b reductase 1)
- CYP26B1 (cytochrome P450 family 26 subfamily B member 1)
- DLX1 (distal-less homeobox 1)
- DNAJC16 (DnaJ heat shock protein family (Hsp40) member C16)
- DNASE1L2 (deoxyribonuclease 1 like 2)
- DUS3L (dihydrouridine synthase 3 like)
- EDN1 (endothelin 1)
- ENTPD2 (ectonucleoside triphosphate diphosphohydrolase 2)
- ERI1 (exoribonuclease 1)
- FARS2 (phenylalanyl-tRNA synthetase 2, mitochondrial)
- FFAR3 (free fatty acid receptor 3)
- FGD5 (FYVE, RhoGEF and PH domain containing 5)
- FGF3 (fibroblast growth factor 3)
- FIP1L1 (factor interacting with PAPOLA and CPSF1)
- GALR2 (galanin receptor 2)
- GATAD2A (GATA zinc finger domain containing 2A)
- GBX1 (gastrulation brain homeobox 1)
- GNE (glucosamine (UDP-N-acetyl)-2-epimerase/N-acetylmannosamine kinase)
- GRIK3 (glutamate ionotropic receptor kainate type subunit 3)
- GUK1 (guanylate kinase 1)
- HEY2 (hes related family bHLH transcription factor with YRPW motif 2)
- HNF4G (hepatocyte nuclear factor 4 gamma)
- HOXD11 (homeobox D11)
- HTR2B (5-hydroxytryptamine receptor 2B)
- ICAM4 (intercellular adhesion molecule 4 (Landsteiner-Wiener blood group))
- IL4 (interleukin 4)
- KLK8 (kallikrein related peptidase 8)
- KRT19 (keratin 19)
- LGR6 (leucine rich repeat containing G protein-coupled receptor 6)
- LILRA3 (leukocyte immunoglobulin like receptor A3)
- LOC390705 (protein phosphatase 2 regulatory subunit B''beta pseudogene)
- LOC647208 (protein phosphatase 2 regulatory subunit B''beta pseudogene)
- MED12 (mediator complex subunit 12)
- MED20 (mediator complex subunit 20)
- MICU1 (mitochondrial calcium uptake 1)
- MPO (myeloperoxidase)
- MS4A7 (membrane spanning 4-domains A7)
- MSL2 (MSL complex subunit 2)
- MTA1 (metastasis associated 1)
- MUL1 (mitochondrial E3 ubiquitin protein ligase 1)
- NCBP2 (nuclear cap binding protein subunit 2)
- NDUFB7 (NADH:ubiquinone oxidoreductase subunit B7)
- OGFOD2 (2-oxoglutarate and iron dependent oxygenase domain containing 2)
- OLIG3 (oligodendrocyte transcription factor 3)
- OR2S2 (olfactory receptor family 2 subfamily S member 2)
- OR6B3 (olfactory receptor family 6 subfamily B member 3)
- PCDHB9 (protocadherin beta 9)
- PCSK6 (proprotein convertase subtilisin/kexin type 6)
- PEBP4 (phosphatidylethanolamine binding protein 4)
- PEX1 (peroxisomal biogenesis factor 1)
- PITRM1 (pitrilysin metallopeptidase 1)
- PLAGL1 (PLAG1 like zinc finger 1)
- PLSCR4 (phospholipid scramblase 4)
- PPP2R3B (protein phosphatase 2 regulatory subunit B''beta)
- PTGER1 (prostaglandin E receptor 1)
- PTPN11 (protein tyrosine phosphatase non-receptor type 11)
- RAB43 (RAB43, member RAS oncogene family)
- RABIF (RAB interacting factor)
- RCSD1 (RCSD domain containing 1)
- RNASEH2A (ribonuclease H2 subunit A)
- RNF130 (ring finger protein 130)
- RNF149 (ring finger protein 149)
- RNPEP (arginyl aminopeptidase)
- SELENOS (selenoprotein S)
- SEMA5A (semaphorin 5A)
- SGCB (sarcoglycan beta)
- SLC10A5 (solute carrier family 10 member 5)
- SLC33A1 (solute carrier family 33 member 1)
- SMPDL3B (sphingomyelin phosphodiesterase acid like 3B)
- SORCS3 (sortilin related VPS10 domain containing receptor 3)
- SPTAN1 (spectrin alpha, non-erythrocytic 1)
- SRGAP2 (SLIT-ROBO Rho GTPase activating protein 2)
- SRRM1 (serine and arginine repetitive matrix 1)
- STX4 (syntaxin 4)
- SUB1 (SUB1 regulator of transcription)
- SYT10 (synaptotagmin 10)
- SYTL2 (synaptotagmin like 2)
- TRIM45 (tripartite motif containing 45)
- TUBB (tubulin beta class I)
- UBE2D3 (ubiquitin conjugating enzyme E2 D3)
- UGP2 (UDP-glucose pyrophosphorylase 2)
- UGT1A1 (UDP glucuronosyltransferase family 1 member A1)
- USP40 (ubiquitin specific peptidase 40)
- ZKSCAN4 (zinc finger with KRAB and SCAN domains 4)
- ZNF79 (zinc finger protein 79)

Fitness decreased (120):
- ACHE (acetylcholinesterase (Yt blood group))
- AIRE (autoimmune regulator)
- ANXA4 (annexin A4)
- ANXA8 (annexin A8)
- ANXA8L1 (annexin A8 like 1)
- APOH (apolipoprotein H)
- ASNS (asparagine synthetase (glutamine-hydrolyzing))
- BATF (basic leucine zipper ATF-like transcription factor)
- BRD2 (bromodomain containing 2)
- BRWD1 (bromodomain and WD repeat domain containing 1)
- CASP8AP2 (caspase 8 associated protein 2)
- CEBPD (CCAAT enhancer binding protein delta)
- CHFR (checkpoint with forkhead and ring finger domains)
- CHRNB2 (cholinergic receptor nicotinic beta 2 subunit)
- CIB4 (calcium and integrin binding family member 4)
- COPS5 (COP9 signalosome subunit 5)
- CSE1L (chromosome segregation 1 like)
- CTTN (cortactin)
- DAP (death associated protein)
- DCST1 (DC-STAMP domain containing 1)
- DDX4 (DEAD-box helicase 4)
- F2RL1 (F2R like trypsin receptor 1)
- FAU (FAU ubiquitin like and ribosomal protein S30 fusion)
- FCRL5 (Fc receptor like 5)
- FRAT1 (FRAT regulator of Wnt signaling pathway 1)
- GGT2P (gamma-glutamyltransferase 2, pseudogene)
- GGTLC2 (gamma-glutamyltransferase light chain 2)
- GLRX2 (glutaredoxin 2)
- GPR174 (G protein-coupled receptor 174)
- GUSBP1 (GUSB pseudogene 1)
- H2AC17 (H2A clustered histone 17)
- HERC1 (HECT and RLD domain containing E3 ubiquitin protein ligase family member 1)
- HIPK4 (homeodomain interacting protein kinase 4)
- HLA-A (major histocompatibility complex, class I, A)
- HLA-B (major histocompatibility complex, class I, B)
- HLA-G (major histocompatibility complex, class I, G)
- HLA-H (major histocompatibility complex, class I, H (pseudogene))
- HLA-J (major histocompatibility complex, class I, J (pseudogene))
- HNRNPH3 (heterogeneous nuclear ribonucleoprotein H3)
- HNRNPR (heterogeneous nuclear ribonucleoprotein R)
- HNRNPU (heterogeneous nuclear ribonucleoprotein U)
- HYAL1 (hyaluronidase 1)
- IL16 (interleukin 16)
- IMPACT (impact RWD domain protein)
- INSM2 (INSM transcriptional repressor 2)
- IRF2BPL (interferon regulatory factor 2 binding protein like)
- JMJD6 (jumonji domain containing 6, arginine demethylase and lysine hydroxylase)
- KISS1R (KISS1 receptor)
- LILRP2 (leukocyte immunoglobulin-like receptor pseudogene 2)
- LOC442028 (uncharacterized LOC442028)
- MAPK13 (mitogen-activated protein kinase 13)
- MED1 (mediator complex subunit 1)
- MED30 (mediator complex subunit 30)
- MRGPRF (MAS related GPR family member F)
- MRM2 (mitochondrial rRNA methyltransferase 2)
- MS4A6E (membrane spanning 4-domains A6E)
- MYH7 (myosin heavy chain 7)
- MYO1A (myosin IA)
- NDC1 (NDC1 transmembrane nucleoporin)
- NR3C2 (nuclear receptor subfamily 3 group C member 2)
- NRAS (NRAS proto-oncogene, GTPase)
- NRIP3 (nuclear receptor interacting protein 3)
- NRL (neural retina leucine zipper)
- NUP54 (nucleoporin 54)
- NUTF2 (nuclear transport factor 2)
- OGDH (oxoglutarate dehydrogenase)
- OR2G3 (olfactory receptor family 2 subfamily G member 3)
- PARP6 (poly(ADP-ribose) polymerase family member 6)
- PAWR (pro-apoptotic WT1 regulator)
- PDS5B (PDS5 cohesin associated factor B)
- PGD (phosphogluconate dehydrogenase)
- PGP (phosphoglycolate phosphatase)
- PHLPP1 (PH domain and leucine rich repeat protein phosphatase 1)
- PLCB3 (phospholipase C beta 3)
- POLE (DNA polymerase epsilon, catalytic subunit)
- PPP2CA (protein phosphatase 2 catalytic subunit alpha)
- PPP2R2A (protein phosphatase 2 regulatory subunit Balpha)
- PRAG1 (PEAK1 related, kinase-activating pseudokinase 1)
- PSMA4 (proteasome 20S subunit alpha 4)
- PSMC2 (proteasome 26S subunit, ATPase 2)
- PSME1 (proteasome activator subunit 1)
- PTRH2 (peptidyl-tRNA hydrolase 2)
- RAD17 (RAD17 checkpoint clamp loader component)
- RALBP1 (ralA binding protein 1)
- RAN (RAN, member RAS oncogene family)
- RGS4 (regulator of G protein signaling 4)
- RNF168 (ring finger protein 168)
- RNPS1 (RNA binding protein with serine rich domain 1)
- RRAGC (Ras related GTP binding C)
- SBNO1 (strawberry notch homolog 1)
- SCNN1G (sodium channel epithelial 1 subunit gamma)
- SEC13 (SEC13 homolog, nuclear pore and COPII component)
- SEM1 (SEM1 26S proteasome subunit)
- SGPP2 (sphingosine-1-phosphate phosphatase 2)
- SHLD2 (shieldin complex subunit 2)
- SHLD2P1 (shieldin complex subunit 2 pseudogene 1)
- SHLD2P3 (shieldin complex subunit 2 pseudogene 3)
- SLC37A1 (solute carrier family 37 member 1)
- SMARCA4 (SWI/SNF related BAF chromatin remodeling complex subunit ATPase 4)
- SNRPF (small nuclear ribonucleoprotein polypeptide F)
- SOX10 (SRY-box transcription factor 10)
- SPOCK3 (SPARC (osteonectin), cwcv and kazal like domains proteoglycan 3)
- ST13P4 (ST13, Hsp70 interacting protein pseudogene 4)
- ST3GAL1 (ST3 beta-galactoside alpha-2,3-sialyltransferase 1)
- SYNJ2 (synaptojanin 2)
- TACC3 (transforming acidic coiled-coil containing protein 3)
- TIMM8A (translocase of inner mitochondrial membrane 8A)
- TMED2 (transmembrane p24 trafficking protein 2)
- TMED6 (transmembrane p24 trafficking protein 6)
- TOMM40 (translocase of outer mitochondrial membrane 40)
- TPST2 (tyrosylprotein sulfotransferase 2)
- TRIM49 (tripartite motif containing 49)
- UBC (ubiquitin C)
- UBE3A (ubiquitin protein ligase E3A)
- UBQLN1 (ubiquilin 1)
- URI1 (URI1 prefoldin like chaperone)
- UTP4 (UTP4 small subunit processome component)
- WEE1 (WEE1 G2 checkpoint kinase)
- ZC3H18 (zinc finger CCCH-type containing 18)
- ZNF91 (zinc finger protein 91)
